supraoptic commissure
Danio rerio, ZFIN single-gene phenotypes, by affected structure or process

Identifier: ZFA:0000690
Parent terms: is a diencephalic white matter
Aspect: zebrafish anatomy

Genes whose perturbation gives this phenotype (2):
- smo (smoothened, frizzled class receptor): (physical object quality) smo<b641/b641> (AB) ZDB-PUB-010927-3
- sfpq (splicing factor proline/glutamine-rich): (absent) sfpq<kg41/kg41>; ot1Tg ZDB-PUB-170411-8
